Organism: Caenorhabditis elegans
Source: Alliance of Genome Resources disease annotations
Evidence codes: IEA electronic annotation

Associated genes (1):
- Y110A7A.9 (WD repeat-containing protein 11;WD_REPEATS_REGION domain-containing protein): implicated via orthology, IEA based on WDR11 (Hsa)

Disease: hypogonadotropic hypogonadism 14 with or without anosmia
A hypogonadotropic hypogonadism that has material basis in heterozygous mutation in the WDR11 gene on chromosome 10q26.
Identifier: DOID:0090087
Synonyms: HH14
Parent terms: is a autosomal dominant disease; is a hypogonadotropic hypogonadism; is a Olfaction Disorders
